# positive regulation of vasculature development

Organism: Homo sapiens
Source: Harmonizome dataset GO Biological Process Annotations 2025
Set type: biological process
Association: gene-biological process associations from curated gene annotations
Measurement: association by literature curation

Genes (110):
- ADAM12 (ADAM metallopeptidase domain 12)
- ADM2 (adrenomedullin 2)
- AGGF1 (angiogenic factor with G-patch and FHA domains 1)
- AGO2 (argonaute RISC catalytic component 2)
- ANGPT4 (angiopoietin 4)
- ANGPTL3 (angiopoietin like 3)
- ANGPTL4 (angiopoietin like 4)
- ANXA3 (annexin A3)
- APELA (apelin receptor early endogenous ligand)
- APLNR (apelin receptor)
- BRCA1 (BRCA1 DNA repair associated)
- BTG1 (BTG anti-proliferation factor 1)
- CCR3 (C-C motif chemokine receptor 3)
- CD34 (CD34 molecule)
- CD40 (CD40 molecule)
- CDH5 (cadherin 5)
- CHI3L1 (chitinase 3 like 1)
- CHRFAM7A (CHRNA7 (exons 5-10) and FAM7A (exons A-E) fusion)
- CLSTN1 (calsyntenin 1)
- CTSH (cathepsin H)
- CXCL12 (C-X-C motif chemokine ligand 12)
- CXCL8 (C-X-C motif chemokine ligand 8)
- CXCR3 (C-X-C motif chemokine receptor 3)
- CXCR4 (C-X-C motif chemokine receptor 4)
- CYP1B1 (cytochrome P450 family 1 subfamily B member 1)
- DAND5 (DAN domain BMP antagonist family member 5)
- ECM1 (extracellular matrix protein 1)
- EMC10 (ER membrane protein complex subunit 10)
- EMILIN1 (elastin microfibril interfacer 1)
- EMILIN2 (elastin microfibril interfacer 2)
- EMP2 (epithelial membrane protein 2)
- EPHA1 (EPH receptor A1)
- ETS1 (ETS proto-oncogene 1, transcription factor)
- F3 (coagulation factor III, tissue factor)
- FGF1 (fibroblast growth factor 1)
- FGF13 (fibroblast growth factor 13)
- FGF18 (fibroblast growth factor 18)
- FLT1 (fms related receptor tyrosine kinase 1)
- GATA2 (GATA binding protein 2)
- GATA4 (GATA binding protein 4)
- GATA6 (GATA binding protein 6)
- GDF2 (growth differentiation factor 2)
- GRN (granulin precursor)
- HIF1A (hypoxia inducible factor 1 subunit alpha)
- HIPK1 (homeodomain interacting protein kinase 1)
- HIPK2 (homeodomain interacting protein kinase 2)
- HMGA2 (high mobility group AT-hook 2)
- HMOX1 (heme oxygenase 1)
- HOOK2 (hook microtubule tethering protein 2)
- HSPB1 (heat shock protein family B (small) member 1)
- HSPB6 (heat shock protein family B (small) member 6)
- IL1A (interleukin 1 alpha)
- IL1B (interleukin 1 beta)
- ISL1 (ISL LIM homeobox 1)
- ITGAX (integrin subunit alpha X)
- ITGB1 (integrin subunit beta 1)
- ITGB8 (integrin subunit beta 8)
- JUP (junction plakoglobin)
- KDR (kinase insert domain receptor)
- LRG1 (leucine rich alpha-2-glycoprotein 1)
- MINDY4 (MINDY lysine 48 deubiquitinase 4)
- MTDH (metadherin)
- MYDGF (myeloid derived growth factor)
- NANOS3 (nanos C2HC-type zinc finger 3)
- NINJ1 (ninjurin 1)
- NODAL (nodal growth differentiation factor)
- NTRK1 (neurotrophic receptor tyrosine kinase 1)
- PAK4 (p21 (RAC1) activated kinase 4)
- PDCD6 (programmed cell death 6)
- PDCL3 (phosducin like 3)
- PDPK1 (3-phosphoinositide dependent protein kinase 1)
- PIGU (phosphatidylinositol glycan anchor biosynthesis class U)
- PIK3R6 (phosphoinositide-3-kinase regulatory subunit 6)
- PLCG1 (phospholipase C gamma 1)
- PRKCA (protein kinase C alpha)
- PRKCB (protein kinase C beta)
- PRKD1 (protein kinase D1)
- PRKD2 (protein kinase D2)
- PTGIS (prostaglandin I2 synthase)
- RAMP2 (receptor activity modifying protein 2)
- RAPGEF3 (Rap guanine nucleotide exchange factor 3)
- RHOB (ras homolog family member B)
- RLN2 (relaxin 2)
- RRAS (RAS related)
- RTN4 (reticulon 4)
- RUNX1 (RUNX family transcription factor 1)
- SASH1 (SAM and SH3 domain containing 1)
- SEMA5A (semaphorin 5A)
- SERPINE1 (serpin family E member 1)
- SFRP2 (secreted frizzled related protein 2)
- SIRT1 (sirtuin 1)
- SMOC2 (SPARC related modular calcium binding 2)
- SPAM1 (sperm adhesion molecule 1)
- SPHK1 (sphingosine kinase 1)
- STIM1 (stromal interaction molecule 1)
- TEK (TEK receptor tyrosine kinase)
- TGFB1 (transforming growth factor beta 1)
- TGFBR1 (transforming growth factor beta receptor 1)
- THBS1 (thrombospondin 1)
- TIE1 (tyrosine kinase with immunoglobulin like and EGF like domains 1)
- TMIGD2 (transmembrane and immunoglobulin domain containing 2)
- TNFSF12 (TNF superfamily member 12)
- TWIST1 (twist family bHLH transcription factor 1)
- VASH2 (vasohibin 2)
- VEGFA (vascular endothelial growth factor A)
- WNK1 (WNK lysine deficient protein kinase 1)
- WNT5A (Wnt family member 5A)
- XBP1 (X-box binding protein 1)
- ZC3H12A (zinc finger CCCH-type containing 12A)
- ZNF304 (zinc finger protein 304)

Link: http://amigo.geneontology.org/amigo/term/GO:1904018
